Gene group: Ras guanine nucleotide exchange factors (RASGEF)
Species: Drosophila melanogaster
Database: FlyBase gene groups
Identifier: FBgg0000342
Parent terms: subgroup of Ras superfamily guanine nucleotide exchange factors (RAS-SF-GEF)

Members (10):
- C3G (C3G guanyl-nucleotide exchange factor)
- CG34393 (uncharacterized protein)
- CG4853 (uncharacterized protein)
- CG7369 (uncharacterized protein)
- CG9098 (uncharacterized protein)
- Epac (Exchange protein directly activated by cAMP)
- PDZ-GEF (PDZ domain-containing guanine nucleotide exchange factor)
- RalGPS (Ral GEF with PH domain and SH3 binding motif)
- Rgl (Ral guanine nucleotide dissociation stimulator-like)
- Sos (Son of sevenless)
